Organism: Caenorhabditis elegans
Source: WormBase anatomy annotations
Further genes annotated only to more specific terms: 1895

Genes expressed here (2):
- C09F5.1 (BRICHOS domain-containing protein;BRICHOS domain-containing protein C09F5.1): WBPaper00053826
- let-756 (Protein let-756): WBPaper00013503

Structure: cephalic sensillum
sensillum in the head, each with a CEP receptor neuron.
Identifier: WBbt:0006920
Parent terms: is a sensillum
Child terms with annotated genes: cephalic sensillum dorsal left (1712); cephalic sensillum dorsal right (1287); cephalic sensillum ventral right (1284); cephalic sensillum ventral left (1663)
